# herpes zoster

Organism: Homo sapiens
Source: Alliance of Genome Resources disease annotations
Evidence codes: IEP expression pattern; IMP mutant phenotype

A viral infectious disease that results in infection located in nerve fiber, has material basis in Human herpesvirus 3 (Varicellovirus humanalpha3), which reactivates after appearing as chickenpox in childhood. The virus is transmitted by direct contact with the rash, which can develop into chickenpox in newly-infected individuals. The infection has symptom rash which is followed by blisters, has symptom headache, has symptom fever, has symptom malaise, has symptom itching, has symptom burning pain, and has symptom paresthesia.

Associated genes (5):
- F2 (coagulation factor II, thrombin): implicated, IMP PMID:11449671
- IL10 (interleukin 10): marker, IEP PMID:21954956
- IL2 (interleukin 2): marker, IEP PMID:21954956
- IL4 (interleukin 4): marker, IEP PMID:21954956
- TNF (tumor necrosis factor): marker, IEP PMID:21954956

Identifier: DOID:8536
Synonyms: herpes zona; shingles; zona; zoster
Parent terms: is a nervous system disease; is a Varicella Zoster infection
